# FRONTOTEMPORAL LOBAR DEGENERATION WITH TDP43 INCLUSIONS, GRN-RELATED

Organism: Homo sapiens
Source: DisGeNET, all sources
Class: Disease or Syndrome

Score 0.3 or more (2):
GRN, TARDBP

Score below 0.1, mostly text-mined (6):
VCP, FUS, ATXN2, SNCA, TAF15, UBN1

UMLS: C1843792
